Organism: Homo sapiens
Source: Enrichr library PFOCR Pathways 2023
Set type: genes read from a pathway figure of a published paper
Resource: https://pfocr.wikipathways.org/

Genes (11):
- ATXN1 (ataxin 1)
- ATXN1L (ataxin 1 like)
- CREBBP (CREB binding lysine acetyltransferase)
- DLL1 (delta like canonical Notch ligand 1)
- EP300 (EP300 lysine acetyltransferase)
- HES1 (hes family bHLH transcription factor 1)
- HES5 (hes family bHLH transcription factor 5)
- NCOR2 (nuclear receptor corepressor 2)
- NCSTN (nicastrin)
- NOTCH1 (notch receptor 1)
- NUMB (NUMB endocytic adaptor protein)

Gene set: PMC7352703 F4
Study: PMC7352703
